Structure: right coronary artery
Species: Mus musculus
Database: Alliance of Genome Resources curated wild-type expression
Identifier: EMAPA:36532
Parent terms: is a coronary artery
Aspect: anatomical structure

Genes expressed here (1):
- Gja5 (gap junction protein, alpha 5): (TS24, immunohistochemistry) PMID:29859889
